Organism: Homo sapiens
Source: ChEA3 tissue library, fibroblast
Content: genes co-expressed with the factor in samples of this tissue

Co-expressed genes (300):
CD244, ALDH1A2, TMC3, TSPAN8, MYRF, SYNPO, COL4A4, COL4A3, BMP6, MLC1, ITLN1, UPK3B, CFH, SLPI, TLR4, CACNA2D1, SMTNL2, RP11-415I12.2, UBE2U, CCDC80, NPPB, SFRP4, DYSF, LRRN4, TBX20,
RP11-187C18.4, GATA4, CD200, ANKRD6, MYH10, PCDH10, CCNQP3, SMCP, COL4A2, TXNDC5, TRAV39, CDH5, GATA6, BMX, SLC25A23, DACT2, KRT7, GAL3ST2, STARD5, PKHD1L1, MGAT4B, CSF2RB, EPDR1, CMAHP, ELAPOR2,
HMCN1, OR7E28P, TMEM151A, ABCA8, MEGF6, GPR158, CFB, HHIP, DRC11, C5orf46, DAPK1, USP35, FOXS1, SULT1E1, MYH13, AL590763.16, FZD4, DEPTOR, MAP3K7CL, RGS5, SRGN, COL4A1, SLC6A4, CYMP, CES5AP1,
SLC22A23, ZNF117, EFEMP1, LRP10, ADAMTS10, LTBP2, ENG, CH17-296N19.1, TINAGL1, SPOCK1, PKP2, ARHGEF3, PNMA2, STXBP2, BHLHE41, SORBS2, TSSK1A, IGKV1D-33, ARSB, BGN, BAMBI, OR51B5, CYB5R1, HEG1, LCN1,
TFAP2D, MMP15, MICAL2, GSC2, OR8T1P, CST1, RGS7BP, GALNT1, MEX3B, PCDHGA4, CNTNAP3B, MGARP, PACS1, THBS3, ZBTB45P2, KB-1269D1.8, RPL41P2, CCNYL1, GDF2, ATF5, CACNG6, MARCO, ANXA8, RETSAT, MBP,
RGS4, MLXIP, CCDC42, TPRG1L, VIPR1, ORMDL3, NFASC, TIMP2, RP11-101E5.7, RP11-958N24.2, CAVIN2, LACC1, NSMF, ITLN2, ALAD, ATP10D, PDE10A, MFAP3L, NLRP1, TAB3, MELTF, ARAP2, GZMM, LRRC32, TNFRSF10B,
DMD, DUXAP3, PANX2, CALB2, SMPD1, PLSCR4, EDIL3, MAPK3, HPS5, ATOSB, LLNLF-191C12.1, KSR1, SNX33, CD14, VIM, OCRL, FAM3C2P, ADAMTS12, PLXNA4, FURIN, KCNK13, CNTNAP3P2, ATP7B, C3, ADAMTS3,
UBE2H, FSHR, AFAP1, SEL1L3, PIGZ, ACR, CHPF, ATP13A2, HSPG2, RXFP1, ENDOD1, MAN1B1, KRTAP9-1, HTR2A, RP11-430G17.1, ARHGEF37, ZHX2, MYO5BP1, PLXDC2, CELF2, ECE1, MST1R, CCDC190, KRT8P23, RNF167,
GALNT2, EXTL1, TBC1D2B, EXOC6B, RUSC2, RP11-361M10.4, CLSTN2, SH3RF2, CTIF, LRP5, NDST1, FAM171A1, PLCL1, MXRA7, TBC1D9, PALM2AKAP2, CDH11, VAT1, SEPTIN4, SBK2, KIF3C, CDH10, VCAN, CEBPE, LCE1E,
LMO2, PLXNB3, ABCA9, TMBIM1, SPSB1, TMEM178B, PHETA1, RP11-19N8.3, DPYSL3, KRT18, ADAM15, PLXND1, GTF2IP4, NCKAP5L, NBEAP3, SEPHS1P6, ENTREP3, MFAP5, CTSD, YPEL2, DCBLD2, ENC1, PRR15, ARHGAP22, APLP1,
FAM110C, PLPP7, CTAGE1, CH17-8C20.4, TRIM60P17, SLC39A8, RPS6KA2, APLP2, RP11-380I10.3, TNS1, TK2, DACT1, RAB44, RGS3, FOXO4, ARHGEF34P, MEST, ERGIC1, RP4-809F18.1, SERPINE1, TMEM200A, PIK3R2, PLS3, UGT1A5, HMGA1P5,
SLC7A4, DOK4, WIZ, GRB10, WDTC1, CDKN2B, TST, DDR1, ITGAV, ENTREP2, CUX1, EPB41L2, OR10D4P, U82695.9, LA16C-60H5.7, ABCC5, DOK1, CH507-42P11.8, PLOD2, TSKS, CPA4, DCTN1, WT1, RAB5B, PLOD1

Transcription factor: GATA5 (GATA binding protein 5)
